Organism: Macaca mulatta
Source: Gene Ontology annotations
Aspect: molecular function
Evidence codes: IEA electronic annotation

Genes annotated directly: enables, IEA (6):
- PLA2G4C (phospholipase A2 group IVC)
- PLA2G4A (phospholipase A2 group IVA)
- PLA2G4B (phospholipase A2 group IVB)
- PLA2G4D (phospholipase A2 group IVD)
- LOC718510
- PLA1A (phospholipase A1 member A)

Further genes annotated to more specific terms (30):
PLAAT1, LPL, PLA2G4E, PLAAT3, PNPLA8, PNLIP, PLAAT4, ASPG, ABHD3, PLA2G15, PNPLA7, LYPLA2, LIPG, PLA2G6, LYPLA1, PLB1, ABHD4, ABHD12, GDPD1, PLA2G4F, PNPLA6, PNLIPRP1, A0A5F8AN00, ABHD12B, PNLIPRP2,
LIPC, ENPP2, GDPD3, PLAAT5, PNLIPRP3

GO term: A1-type glycerophospholipase activity
A glycerophospholipase activity that cleaves the fatty acid attached to the sn-1 position of the glycerol group of a glycerophospholipid.
Identifier: GO:0140322
Parent terms: is a glycerophospholipase activity; is a carboxylic ester hydrolase activity
Child terms with annotated genes: glycerophospholipid phospholipase A1 activity (18); lysophospholipase A1 activity (20)
